microRNA set: AUGGACG
Species: Gallus gallus
Database: miEAA, miRBase Seed family mature

microRNAs (1):
gga-miR-6658-3p
